ZNF497 (Homo sapiens): relations recorded in curated interaction databases

ZNF497 interacts with CCDC136 (BioGRID) [PMID 32296183]; CTSD (IntAct) [PMID 32814053]; CYSRT1 (IntAct/BioGRID) [PMID 32296183]; DMWD (IntAct) [PMID 32814053]; DVL3 (IntAct/BioGRID) [PMID 32296183]; GGA3 (IntAct/BioGRID) [PMID 32296183]; GOLGA6L9 (IntAct/BioGRID) [PMID 32296183]; GRN (IntAct) [PMID 32814053]; HOOK2 (IntAct/BioGRID) [PMID 32296183]; HTT (IntAct) [PMID 32814053]; KHDRBS2 (IntAct/BioGRID) [PMID 32296183]; KIF1B (IntAct) [PMID 32814053]; KRTAP1-1 (IntAct/BioGRID) [PMID 32296183]; KRTAP1-3 (IntAct/BioGRID) [PMID 32296183]; KRTAP10-8 (IntAct/BioGRID) [PMID 32296183]; KRTAP10-9 (IntAct/BioGRID) [PMID 32296183]; KRTAP12-2 (IntAct/BioGRID) [PMID 32296183]; KRTAP12-3 (IntAct/BioGRID) [PMID 32296183]; KRTAP4-12 (IntAct/BioGRID) [PMID 32296183]; KRTAP4-4 (IntAct/BioGRID) [PMID 32296183]; KRTAP6-3 (BioGRID) [PMID 32296183]; KRTAP9-3 (IntAct/BioGRID) [PMID 32296183]; LMNA (IntAct) [PMID 32814053]; LTBP2 (BioGRID) [PMID 33961781]; MCC (IntAct/BioGRID) [PMID 32296183].
ZNF497 interacts with MDFI (IntAct/BioGRID) [PMID 32296183]; MID2 (IntAct/BioGRID) [PMID 32296183]; MTUS2 (IntAct/BioGRID) [PMID 32296183]; NBPF19 (BioGRID) [PMID 32296183]; NF2 (IntAct) [PMID 32814053]; NOTCH2 (BioGRID) [PMID 33961781]; NOTCH2NLA (BioGRID) [PMID 32296183]; NOTCH2NLC (IntAct) [PMID 32296183]; NTRK1 (BioGRID) [PMID 25921289]; OSBPL3 (IntAct/BioGRID) [PMID 32296183]; PICK1 (IntAct/BioGRID) [PMID 32296183]; PRPS1 (IntAct) [PMID 32814053]; PTPN21 (IntAct/BioGRID) [PMID 32296183]; PURB (IntAct/BioGRID) [PMID 32296183]; RNF11 (IntAct) [PMID 32814053]; SPRED1 (IntAct) [PMID 32814053]; SULT2B1 (IntAct/BioGRID) [PMID 32296183]; TNS2 (IntAct/BioGRID) [PMID 32296183]; TRIM41 (IntAct/BioGRID) [PMID 32296183]; VWC2 (IntAct/BioGRID) [PMID 32296183]; WFS1 (IntAct) [PMID 32814053]; ZBTB8A (IntAct/BioGRID) [PMID 32296183]; ZNF473 (IntAct/BioGRID) [PMID 32296183]; ZNF526 (IntAct/BioGRID) [PMID 32296183]; ZNF71 (IntAct/BioGRID) [PMID 32296183].
ZNF497 interacts with ZNF792 (IntAct/BioGRID) [PMID 32296183]; ZNF835 (IntAct/BioGRID) [PMID 32296183]; ZNF837 (IntAct/BioGRID) [PMID 32296183]; ZRANB1 (IntAct/BioGRID) [PMID 32296183].